NONHSAG052036
Homo sapiens, miEAA, NPInter mature

microRNAs (5):
hsa-miR-152-3p, hsa-miR-34a-3p, hsa-miR-34c-5p, hsa-miR-449a, hsa-miR-449b-3p
